# ema

Organism: Homo sapiens
Source: Harmonizome dataset GeneRIF Biological Term Annotations
Set type: biological term
Association: gene-biological term associations from literature-supported statements describing functions of genes
Measurement: association by literature curation

Genes (20):
- CD44 (CD44 molecule (IN blood group))
- CEACAM5 (CEA cell adhesion molecule 5)
- EGF (epidermal growth factor)
- EGFR (epidermal growth factor receptor)
- ERG (ETS transcription factor ERG)
- GFAP (glial fibrillary acidic protein)
- KRT14 (keratin 14)
- KRT18 (keratin 18)
- KRT19 (keratin 19)
- KRT7 (keratin 7)
- KRT8 (keratin 8)
- MKI67 (marker of proliferation Ki-67)
- MSLN (mesothelin)
- MUC1 (mucin 1, cell surface associated)
- NES (nestin)
- NR5A1 (nuclear receptor subfamily 5 group A member 1)
- SLC2A1 (solute carrier family 2 member 1)
- TLE1 (TLE family member 1, transcriptional corepressor)
- TP63 (tumor protein p63)
- XIAP (X-linked inhibitor of apoptosis)
